Organism: Gallus gallus
Source: Gene Ontology annotations
Aspect: biological process
Evidence codes: IEA electronic annotation; ISA sequence alignment; ISM sequence model; ISS sequence or structural similarity

Genes annotated directly (4):
- FUT10 (fucosyltransferase 10): involved in, IEA; ISS
- FUT11 (fucosyltransferase 11): involved in, IEA; ISS
- TGFB2 (transforming growth factor beta 2): involved in, ISS; IEA; ISA PMID:10401723
- TGFBR2 (transforming growth factor beta receptor 2): involved in, ISM PMID:12589747

Genes annotated directly: involved in, IEA (17):
- ATP13A2 (ATPase 13A2)
- FRMD4A (FERM domain containing 4A)
- PPID (peptidylprolyl isomerase D)
- IGF1 (insulin like growth factor 1)
- ADAM9 (ADAM metallopeptidase domain 9)
- SYTL4 (synaptotagmin like 4)
- DNM1L (dynamin 1 like)
- CD2AP (CD2 associated protein)
- MYH10 (myosin, heavy chain 10, non-muscle)
- TGFB3 (transforming growth factor beta 3)
- FGG (fibrinogen gamma chain)
- GOLPH3L (golgi phosphoprotein 3 like)
- ARF6 (ADP ribosylation factor 6)
- ABCG1 (ATP binding cassette subfamily G member 1)
- ANKRD1 (ankyrin repeat domain 1)
- TMED10 (transmembrane p24 trafficking protein 10)
- FGB (fibrinogen beta chain)

Further genes annotated to more specific terms (33):
- AACS (acetoacetyl-CoA synthetase)
- GPER1 (G protein-coupled estrogen receptor 1)
- TMEM181 (transmembrane protein 181)
- TLR4 (toll like receptor 4)
- TCF7L2 (transcription factor 7-like 2 (T-cell specific, HMG-box))
- DOC2B (double C2 domain beta)
- ADCY8 (adenylate cyclase 8)
- MLXIPL (MLX interacting protein like)
- RFX6 (regulatory factor X6)
- TM7SF3 (transmembrane 7 superfamily member 3)
- GCG (glucagon)
- PTPN23 (protein tyrosine phosphatase, non-receptor type 23)
- CAPN10 (calpain 10)
- VPS35 (VPS35 retromer complex component)
- RAC1 (ras-related C3 botulinum toxin substrate 1 (rho family, small GTP binding protein Rac1))
- RBP4 (retinol binding protein 4)
- CACNG4 (calcium voltage-gated channel auxiliary subunit gamma 4)
- GCK (glucokinase)
- WLS
- A0A8V0XY91
- TRPM5 (transient receptor potential cation channel, subfamily M, member 5)
- LRRC8A (leucine rich repeat containing 8 VRAC subunit A)
- EFNA5 (ephrin A5)
- ABCC8 (ATP binding cassette subfamily C member 8)
- NEUROD1 (neuronal differentiation 1)
- MCU (mitochondrial calcium uniporter)
- C2CD2L (C2CD2 like)
- ISL1 (ISL LIM homeobox 1)
- CACNA2D1 (calcium voltage-gated channel auxiliary subunit alpha2delta 1)
- GPRC6A (G protein-coupled receptor class C group 6 member A)
- SLC2A2 (solute carrier family 2 member 2)
- C1QTNF3 (C1q and TNF related 3)
- A0A8V0YJ50

GO term: positive regulation of protein secretion
Any process that activates or increases the frequency, rate or extent of the controlled release of a protein from a cell.
Identifier: GO:0050714
Synonyms: up regulation of protein secretion; up-regulation of protein secretion; upregulation of protein secretion
Parent terms: is a regulation of protein secretion; is a positive regulation of protein transport; is a positive regulation of secretion by cell
Regulates: positively regulates protein secretion
Child terms with annotated genes: positive regulation of insulin secretion (27); positive regulation of Wnt protein secretion (4); positive regulation of adiponectin secretion (1); positive regulation of matrix metallopeptidase secretion (1)
